Disease: mixed glioma
Species: Mus musculus
Database: Alliance of Genome Resources disease annotations
Identifier: DOID:5076
Synonyms: mixed gliomas; mixed neuroglial tumor
Parent terms: is a high grade glioma
Evidence codes: IEA electronic annotation

Associated genes (1):
- Rtel1 (regulator of telomere elongation helicase 1): implicated via orthology, IEA based on RTEL1 (Hsa)
